# TG(22:1(13Z)/14:1(9Z)/20:2n6)

Organism: Homo sapiens
Source: Harmonizome dataset HMDB Metabolites of Enzymes
Set type: metabolite
Association: protein-metabolite associations by manual literature curation
Measurement: association by literature curation

Genes (34):
LIPG LIPA PNPLA4 APOA1 MTTP CEL MOGAT2 PNLIP CPT1B APOA5 LIPE LIPC PNLIPRP2 APOA4 SLC27A1 LIPF PNLIPRP1 LPL MOGAT1 PLB1 APOC3 CES1 CPT2 P4HB DGAT2
CD36 PNPLA3 CETP APOB APOE MOGAT3 DGAT1 MGLL CPT1A

Link: http://www.hmdb.ca/metabolites/HMDB51531
